Disease: Paganini-Miozzo syndrome
Species: Rattus norvegicus
Database: Alliance of Genome Resources disease annotations
Description: A syndromic X-linked intellectual disability characterized by global developmental delay, impaired intellectual development, high myopia, and mild dysmorphic facial features that has material basis in hemizygous mutation in the HS6ST2 gene on chromosome Xq26.2.
Identifier: DOID:0111843
Synonyms: HS6ST2-RELATED CONDITION; MENTAL RETARDATION, X-LINKED, SYNDROMIC, PAGANINI-MIOZZO TYPE; MRXSPM
Parent terms: is a syndromic X-linked intellectual disability; is a X-linked recessive disease; is a syndrome
Evidence codes: IEA electronic annotation

Associated genes (1):
- Hs6st2 (heparan sulfate 6-O-sulfotransferase 2): implicated via orthology, IEA based on HS6ST2 (Hsa)
